Gene class: No annotated function
Species: Homo sapiens
Database: Human Protein Atlas

Genes (500):
IGFL2, MSMB, FRAS1, MISO1, SCGN, CRISP3, FAM3A, FMOD, ACAN, LY6G5C, TAFA3, NENF, A1BG, CD48, CCDC112, PATE4, NXPE4, ICOS, FAM78A, HHLA1, ECRG4, PLGLB2, COL20A1, SDC1, FBLN2,
PRB3, GPC4, COL1A2, EGFLAM, CD59, REG1B, RGMA, HRC, RCN2, OTOS, COL17A1, SCUBE1, CHGB, C19orf47, CA10, PSG4, LY6K, TULP2, SFN, SDF2, LGI4, IGFBPL1, IL1RN, ODAPH, BPIFA3,
OOSP4B, SCGB1D1, IGLL1, TAFA1, PRAC2, GHDC, MUC7, OTOR, ABI3BP, DIPK2B, CLEC18A, PLA2G2C, SELENOM, MFAP2, KIRREL3, PRAP1, C14orf93, EMCN, NXPH4, FJX1, LACRT, LUZP2, COLEC10, PSG2, PRB2,
PRG3, TFF2, PSG1, C18orf54, SDCBP, SLITRK1, SCGB2A2, PSG9, C1orf56, PRADC1, MATN1, SIRPD, CRISP2, PCOLCE, NRN1L, LRFN5, NPTX2, RNASE13, SVBP, VCAN, TMEM25, COL5A2, EFNA4, TFF3, ITFG1,
SNED1, TMEM52, SPOCK2, CPN2, VPREB1, OLFM3, TMEM98, DMKN, BTN1A1, CNPY4, CLPSL1, TIMD4, CD163L1, CRTAC1, FAM177A1, FNDC7, ADAM7, WFDC9, REG1A, CALU, MUC20, OLFML1, VMO1, CUTA, ANGPTL1,
PSG6, SCG2, CLEC3B, THEM6, EFNA2, WFDC11, S100A4, RNF150, PRSS51, COL22A1, CYTL1, LYPD6, WFDC10B, PRR4, BPIFB2, SCGB3A2, SLURP2, PDGFRL, COL4A4, REG4, GUCA2B, ITLN2, VWA3A, SERPINF1, EMID1,
IGFL4, PSG7, COL10A1, ASIP, TINAGL1, DCN, SPOCK1, NBL1, TMEM108, SELENOF, MXRA5, CILP2, CLEC2B, OTOG, KIRREL2, SCGB2B2, IGIP, VWDE, SCGB1D4, FST, FAM237A, ACRBP, CHADL, MFAP5, C1orf54,
ZPLD1, TMEFF2, VSTM4, C5orf46, GPC1, SSC4D, IGLL5, FCRLB, PEBP4, FSTL5, FAM237B, SDC4, LRG1, SPACA3, LCN15, ADAMTSL3, OS9, FSTL4, MUC15, MYOC, VWA5B1, NECAB3, MUCL1, SMIM20, SCGB2A1,
MATN4, CCER2, MMRN1, ECM2, MIA2, COL27A1, PODNL1, GKN2, CLPSL2, CLEC19A, PNLIPRP1, NPIPB15, BPIFB6, LAD1, HSPA13, FAM180B, DKKL1, C6orf15, SCG3, SDF2L1, GNPTG, CGB7, MAMDC2, HAPLN4, SCGB1C1,
ABHD18, COL9A3, EDDM13, TNN, TAFA4, POLGARF, SUMF2, OOSP2, PRKCSH, GLTPD2, ADAM29, MUC3A, LUM, UBXN8, ADM5, ZPBP2, OPTC, GPC6, CRIM1, OTOL1, PATE1, BPIFB4, EMILIN3, VWA1, OLFM2,
PRR27, TECTB, PRH2, ISM1, PSG3, SRL, FNDC4, CDCP1, LGI2, FIBIN, AFP, ITM2B, NTN3, COL26A1, OOSP3, CLEC3A, ANGPTL2, VPREB3, COL11A1, GUCA2A, APCS, PLA2G12B, MISFA, MUC6, ADISSP,
BMPER, COL21A1, TMEM87A, TAFA2, RPTN, PSG5, CRTAP, CTHRC1, ERVMER34-1, PSORS1C2, ITGBL1, CCDC3, AZGP1, LRCOL1, MUC5B, CILP, NDFIP1, LY6G6D, CBLN4, OAF, PATE3, BTBD17, PLGLB1, KISS1, MUC16,
PLXDC1, FNDC1, CNPY2, CA11, EDDM3A, FAM24A, SMR3A, SUSD1, SERPINB5, IGSF21, MUC13, VSTM2L, JMJD8, GATD1, PTPRCAP, AGR2, OTOGL, ANGPTL7, SELENOP, GHRH, FBN3, PIANP, NXPH1, CREG2, CCDC80,
CEACAM1, ISLR, CCDC126, PET117, PINLYP, TEX101, HHIP, C15orf61, CD300H, SMOC2, HAPLN1, SBSPON, ITLN1, SCUBE3, FAM180A, INS-IGF2, PRRT3, NPIPB7, ZG16B, MUC17, OLFML2B, RNASE9, LY6H, ZPBP, MATN3,
PTX3, KCP, MATN2, P3H4, C16orf89, CLEC18B, IGFL3, AGRP, SMR3B, SPARCL1, TOR3A, CBLN3, SNCA, ENHO, PATE2, LYPD2, GML, COL11A2, GPC5, CR1L, BPIFB3, CDCP2, CEACAM16, MAPT, PDZD11,
OC90, LYPD4, DIPK2A, CBLN2, RNASE11, OOSP4A, FGL2, EPYC, CCDC134, IGLON5, ERVH48-1, HHIPL1, SEMG1, COL3A1, SCGB1C2, COL9A1, JCHAIN, HHIPL2, CBLN1, PLAC9, C17orf67, UCMA, ADAMTSL2, PODN, CRISPLD2,
COL2A1, CHAD, NXPH3, THSD1, PRG4, EFEMP2, COL1A1, COL5A3, AGR3, UQCC6, VWA2, IL18BP, EGFL8, ISM2, SGCA, BCAN, SCRG1, VWA7, SPARC, PIGR, LEP, SEMG2, RCN1, ERLEC1, SPP2,
MUC1, COL9A2, MUC5AC, SNORC, CRB1, OLFML2A, MEGF6, GPNMB, PRRT4, COL4A5, LY6G5B, WDR25, LYPD1, NPTX1, GASK1A, BGN, OIT3, CD24, LYPD6B, LGI1, GFOD1, NTN4, TXNDC16, SBSN, COL24A1,
RSPRY1, CRHBP, ERP29, RTBDN, EPCIP, EQTN, NXPE1, IGFL1, EDDM3B, FAM24B, VASN, VWC2, CRISPLD1, MFAP3L, FAM3D, KRT10, HAPLN3, GLIPR1, IZUMO4, S100A7, CPXM2, ANGPTL5, EPDR1, CRISP1, DAND5,
FDCSP, CLEC18C, SFTA2, HAPLN2, RNASE12, PAEP, NHLRC3, LYPD8, PTX4, HPSE2, PSG8, SCGB1D2, SECTM1, MS4A13, ELN, ANGEL1, ACRV1, CLUL1, NXPE3, C22orf39, GPC2, ABHD15, VWCE, PSG11, NXPH2
